Organism: Bos taurus
Source: Gene Ontology annotations
Aspect: molecular function
Evidence codes: IBA biological aspect of ancestor; IEA electronic annotation

Genes annotated directly (4):
- ACTR1B (actin related protein 1B): contributes to, IBA
- DCTN2 (dynactin subunit 2): contributes to, IBA
- JUP (junction plakoglobin): enables, IEA
- PALM (paralemmin): enables, IEA

GO term: cytoskeletal protein-membrane anchor activity
The binding activity of a molecule that brings together a cytoskeletal protein or protein complex and a plasma membrane lipid or membrane-associated protein, in order to maintain the localization of the cytoskeleton at a specific cortical membrane location.
Identifier: GO:0106006
Synonyms: cytoskeletal protein to membrane recruiting activity
Parent terms: is a cytoskeletal adaptor activity; is a protein-membrane adaptor activity
